Fibrinogen deficiency congenital
Homo sapiens, Enrichr library Rare Diseases AutoRIF ARCHS4 Predictions

Set type: genes associated with a disease
Resource: https://amp.pharm.mssm.edu/geneshot/

Genes (200):
SLC22A10, F2, OTC, ASGR2, HP, AGXT, GYS2, ABCG5, MTND4P20, CPN2, ADH1B, ITIH1, FCN2, ALDH4A1, RBP5, LRG1, PLGLB2, SLC22A1, ACOT12, CFB, APOA5, UGT2B15, UGT1A1, NR1H4, HPN,
GLYAT, ADH4, ACSM2A, C9, MBL2, CPN1, GNMT, RP4-608O15.3, ENTPD5, RP11-35N6.6, C4BPA, SERPINC1, ANG, ITIH3, ABCG8, ADH6, ADH1A, CYP2C18, RDH16, C8A, ACSM5, ITIH4, TF, SARDH, AGT,
PAH, CFHR5, PON1, GLYCTK, UROC1, HGD, CYP2A6, SERPIND1, ANGPTL3, AGXT2, SERPINA4, ASGR1, AKR1C4, PCSK6, SLC10A1, HPD, APOF, UGT2B10, UGT1A3, MAOB, HPR, RGN, FMO3, ABCB11, HMGCS2,
BHMT2, CPB2, CYP2E1, CYP2C9, HPX, ABCB4, SDS, SLC27A2, ADH1C, SULT2A1, HAO2, F7, C3, A1CF, INHBC, HABP2, APOC2, CYP2D6, PRODH2, TFR2, AMDHD1, SERPINA1, KNG1, APCS, PCK1,
BAAT, ORM1, SLC25A47, CES1, UGT2B4, SERPINA7, RBP4, F9, AOX1, SLC22A7, EHHADH, HGFAC, GCKR, CYP4A11, APOC3, A1BG, FGL1, C2, CYP2B6, ITIH2, SEC16B, CP, SLC28A1, ACOX2, PLG,
CFHR3, FGG, MAT1A, AMBP, CYP4F2, APOA2, PGLYRP2, SLC2A2, ACSM2B, VTN, UGT2B7, CYP4F3, TMT1A, ORM2, CYP8B1, GBP7, EPHX1, ARG1, APOC1, GJB1, CYP4A22, AFM, TAT, CFHR4, SERPINF2,
DPYS, GC, LPA, SLCO1B1, PIPOX, MST1, CFHR1, C4B, G6PC1, HSD17B6, NR1I2, MLXIPL, C6, FGB, UGT1A4, SLC38A3, MASP2, NAT2, HRG, APOH, C5, HAO1, FGA, F13B, C3P1,
DMGDH, CFI, OIT3, CYP2C8, C8B, C4A, FMO5, CFHR2, F11, PROS1, APOC4-APOC2, BHMT, TMPRSS6, PROC, FTCD, F12, ABCC6, CFH, TDO2, RP5-966M1.6, C1S, SAA4, GLYATL1, ALB, SERPINA10
